# Benzamil

Organism: Homo sapiens
Source: DSigDB
Evidence: ChEMBL activity

Targets (6):
- HSD17B10 (hydroxysteroid 17-beta dehydrogenase 10): Potency 31622.8 nM; Potency 15848.9 nM
- DRD1 (dopamine receptor D1): Potency 5011.9 nM
- CYP2D6 (cytochrome P450 family 2 subfamily D member 6 (gene/pseudogene)): AC50 15848.9 nM; Potency 15848.9 nM; Potency 5011.9 nM; AC50 5011.87 nM
- GAA (alpha glucosidase): Potency 8912.5 nM
- THPO (thrombopoietin): Potency 12589.3 nM
- HIF1A (hypoxia inducible factor 1 subunit alpha): Potency 12589.3 nM
